Gfi1b
Homo sapiens, Harmonizome dataset MotifMap Predicted Transcription Factor Targets

growth factor independent 1B transcription repressor. This gene encodes a zinc-finger containing transcriptional regulator that is primarily expressed in cells of hematopoietic lineage. The encoded protein complexes with numerous other transcriptional regulatory proteins including GATA-1, runt-related transcription factor 1 and histone deacetylases to control expression of genes involved in the development and maturation of erythrocytes and megakaryocytes. Mutations in this gene are the cause of the autosomal dominant platelet disorder, platelet-type bleeding disorder-17. Alternate splicing results in multiple transcript variants. [provided by RefSeq, Aug 2014] (NCBI Entrez Gene Database, 8328)

Set type: transcription factor
Association: target gene-transcription factor associations predicted using known transcription factor binding site motifs
Measurement: association by computational motif search

Genes (11):
- ANKRD6 (ankyrin repeat domain 6)
- FILIP1L (filamin A interacting protein 1 like)
- GNAS (GNAS complex locus)
- LDHA (lactate dehydrogenase A)
- LRIG3 (leucine rich repeats and immunoglobulin like domains 3)
- NCDN (neurochondrin)
- NRXN3 (neurexin 3)
- POLH (DNA polymerase eta)
- SIPA1L1 (signal induced proliferation associated 1 like 1)
- SOX6 (SRY-box transcription factor 6)
- TCF12 (transcription factor 12)
